rRNA (guanine) methyltransferase activity
Mus musculus, Gene Ontology annotations

Catalysis of the reaction: S-adenosyl-L-methionine + rRNA = S-adenosyl-L-homocysteine + rRNA containing methylguanine.

Identifier: GO:0016435
Parent terms: is a rRNA methyltransferase activity
Child terms with annotated genes: rRNA (guanosine-2'-O-ribose)-methyltransferase activity (2)
Aspect: molecular function
Evidence codes: IBA biological aspect of ancestor; IEA electronic annotation; ISO sequence orthology; ISS sequence or structural similarity

Genes annotated directly (3):
- Bud23 (BUD23, rRNA methyltransferase and ribosome maturation factor): enables, IEA; ISS; IBA; ISO
- Ftsj3 (FtsJ RNA 2'-O-methyltransferase 3): enables, IBA
- Mrm1 (mitochondrial rRNA methyltransferase 1): enables, IBA

Further genes annotated to more specific terms (1):
Mrm3
